Organism: Candida albicans SC5314
Source: Gene Ontology annotations
Aspect: molecular function
Evidence codes: IBA biological aspect of ancestor; NAS non-traceable author statement

Genes annotated directly (1):
- BIO2: enables, NAS PMID:15387822; IBA

GO term: biotin synthase activity
Catalysis of the reaction: (4R,5S)-dethiobiotin + [sulfur carrier]-SH + 2 reduced [2Fe-2S]-[ferredoxin] + 2 S-adenosyl-L-methionine = [sulfur carrier]-H + biotin + 2 5'-deoxyadenosine + 2 L-methionine + 2 oxidized [2Fe-2S]-[ferredoxin].
Identifier: GO:0004076
Parent terms: is a sulfurtransferase activity
